Organism: Homo sapiens
Source: ChEA3 tissue library, retina
Content: genes co-expressed with the factor in samples of this tissue

Co-expressed genes (300):
ZCCHC10 TGS1 XPA NAA35 MBD4 DDX20 LSM6 PRPF18 SLC36A4 CWC22 SART3 RBM27 CCT6A2P RFC1 DCUN1D4 RP11-80H18.3 TSLIG2 NFXL1 SMC3 KLHL20 PRKRA SLU7 IFT54 ZNG1B UPF2
FIP1L1 NSUN3 BTAF1 SUDS3 CDC40 USP1 DNM1L MRPS31P4 BOD1L1 UBE2V2 CUTC FBXO45 SASS6 TTC32 SREK1IP1 INTS8 TMEM242 UCHL5 TBP CCDC150P1 SMU1 CDKN2AIP NUP54 NT5C3A ANKRD18EP
NEK4 RASA2 PPP6R3 ZDHHC17 RAD1 CEBPZ PDIK1L NUCKS1 NUP58 ARID4B UTP23 MPHOSPH10 DDX46 PTENP1 NKAPD1 STAU2 CTR9 ZNF510 TPR CEP295 IKZF5 DNAJC12 TASOR2 U2SURP PRPF4
PPP2CA CEP290 DYNLT2 RP11-213G2.3 PLCL2 PARP1 UIMC1 DCAF17 GGTA2P LARP7 TASOR SNAPC3 MED4 NUCLEOLIN REV1 OPA1 ZNF143 TADA1 POLD3 CNOT7 SUPT16H PHF3 CWF19L2 THAP1 LARP1B
ARMC8 PRP4K CCNT1 PSPC1 PMS1 FNBP1P1 AC006978.6 PCDHA3 ODR4 RAD21 RFXAP KANSL2 GPATCH2 PDCL SMARCA5 IQCB1 DDX59 FAM168B TRMT11 TOP2B KCNA3 SFXN1 WBP11 HMGN2 ZNF33A
DHX9 XRCC5 HNRNPR SNRNP48 HSPA14 RP4-777O23.3 DUSP12 FAM185A DYRK2 PBRM1 ARL14EP TRAPPC6B FRAT1 FUBP1 GPBP1 USPL1 WDCP API5 PPIG RBAK TBCCD1 AUH SIRT1 ELP3 PPIEL
TUBGCP3 ANP32E MATR3 DCK QRICH1 RIOK1 H2AZ2 PCDHA8 BCLAF1 SOCS4 RP4-756H11.5 GPR19 PPP1R8 RP11-863K10.4 UBA5 MRPS31 KAT6A TRMT10A YTHDC1 NPAT ZKSCAN8P1 ZNF654 RIPPLY2 SLC35E1P1 EPC2
C4orf46 RP11-1277A3.2 NDUFAF7 GDAP1 ZNF34 KBTBD2 PIKFYVE HERPUD2 BDP1 PAN3 LANCL1 GIGYF2 TRBV26OR9-2 LRRC40 THUMPD2 ZUP1 DDX50 CNTRL TNPO1 TBC1D23 YEATS4 RAB39A POLR2B RANBP2 GNPDA2
PCDHA5 VEZT CARNMT1 SPRTN KLHL42 CEP85L MTX3 HSF2 OXNAD1 ROCK2 RAB33B AKT3 ELOCP19 DCUN1D2 ZSCAN12 DCP1A KIF2A PHAX RAB11FIP2 TCHP BAZ1B RBM48 KRR1 ZNF354C MLLT10
CWC27 ZFP62 RB1CC1 MACROH2A1 RP4-635E18.9 PCNP ACYP1 TDRKH TAF5 MSH4 FDXACB1 LONRF1 METTL14 TOPBP1 ALG10 USP42 ZNF197 UNC119B PIBF1 COQ3 GS1-124K5.12 GKAP1 NOLC1 SMARCAD1 CUL1
ATF2 ORMDL1 RP11-15K19.2 KPNA1 EPM2AIP1 TFAM CCDC112 EAF1 EED DCUN1D1 EXOC5 CBX3 RLF PTBP2 PRR4 KLHL23 KIAA0232 AC094019.4 KIF3A MTERF3 CTAGE7P DCAF16 CENPC CD207 PP2D1
NCBP2 AC011290.5 ZBED8L PDCL3 RANBP9 SLF1 PCDHA2 VPS45 RP11-562I5.2 MSL2 CAND1 UFL1 AGAP5 RBM8A PRKAB2 ZNF678 EDEM3 DYNC2I1 RP11-381E24.1 KCTD3 VKORC1L1 TRAPPC13 DCLRE1A RSRC1 IK

Transcription factor: TTF1 (transcription termination factor 1)
